Disease: autosomal recessive congenital ichthyosis 14
Species: Danio rerio
Database: Alliance of Genome Resources disease annotations
Description: An autosomal recessive congenital ichthyosis that is characterized by lamellar ichthyosis, ectropion, eclabium and hyperkeratosis that has material basis in homozygous or compound heterozygous mutation in the SULT2B1 gene on chromosome 19q13.
Identifier: DOID:0080258
Synonyms: ARCI14; SULT2B1-RELATED CONDITION
Parent terms: is a autosomal recessive congenital ichthyosis
Evidence codes: IEA electronic annotation

Associated genes (3):
- sult2st3 (sulfotransferase family 2, cytosolic sulfotransferase 3): implicated via orthology, IEA based on SULT2B1 (Hsa)
- sult2st2 (sulfotransferase family 2, cytosolic sulfotransferase 2): implicated via orthology, IEA based on SULT2B1 (Hsa)
- sult2st1 (sulfotransferase family 2, cytosolic sulfotransferase 1): implicated via orthology, IEA based on SULT2B1 (Hsa)
